Curated Gene Ontology annotations of one organism
Evidence codes: ISS sequence or structural similarity

bacterial microcompartment (cellular component, GO:0031469)
- pduL (Phosphate propanoyltransferase): located in, ISS

Organism: Sebaldella termitidis ATCC 33386
